# COV644-ovary

Organism: Homo sapiens
Source: Enrichr library Achilles fitness
Set type: genes whose shRNA knockdown changes the fitness of a cancer cell line more than in other lines
Resource: http://www.broadinstitute.org/achilles

Fitness increased (54):
NECTIN3, PTRH2, MAX, BCL2L1, IL6R, EEF1A1, TULP3, PDE4DIP, NFIC, PCDHB9, DDX19B, PRDM12, DDX5, FOXI1, FREM1, SCNN1G, SGCB, PLXNA4, PKHD1, SLC28A1, CLXN, CHN2, ZNF20, AGPAT2, G3BP2,
CHRNA4, SRPRA, ZNF571, CUL1, CASP5, CHD1, NUP58, ACAT1, HSPA1A, CNNM4, MLC1, ZNF625-ZNF20, MED1, SFXN1, OR56B1, SATL1, ELAC2, SLC25A40, EFHC1, MS4A2, LIPE, TXNDC5, HNF4G, ERP29, COL5A2,
GLP2R, YWHAZ, AGBL3, BLOC1S5-TXNDC5

Fitness decreased (115):
- ABCB7 (ATP binding cassette subfamily B member 7)
- ADSL (adenylosuccinate lyase)
- AFF1 (ALF transcription elongation factor 1)
- AGAP3 (ArfGAP with GTPase domain, ankyrin repeat and PH domain 3)
- AP2S1 (adaptor related protein complex 2 subunit sigma 1)
- APLP1 (amyloid beta precursor like protein 1)
- APOA5 (apolipoprotein A5)
- ATCAY (ATCAY kinesin light chain interacting caytaxin)
- ATP6V0E1 (ATPase H+ transporting V0 subunit e1)
- ATP6V1B2 (ATPase H+ transporting V1 subunit B2)
- ATP6V1G2-DDX39B (ATP6V1G2-DDX39B readthrough (NMD candidate))
- BIRC5 (baculoviral IAP repeat containing 5)
- BRD2 (bromodomain containing 2)
- BUB1B (BUB1 mitotic checkpoint serine/threonine kinase B)
- CARM1 (coactivator associated arginine methyltransferase 1)
- CDCA8 (cell division cycle associated 8)
- CDO1 (cysteine dioxygenase type 1)
- CRK (CRK proto-oncogene, adaptor protein)
- CTNNB1 (catenin beta 1)
- CTR9 (CTR9 component of Paf1/RNA polymerase II complex)
- CYC1 (cytochrome c1)
- DDX17 (DEAD-box helicase 17)
- DDX39B (DExD-box helicase 39B)
- DNAJC7 (DnaJ heat shock protein family (Hsp40) member C7)
- DPP9 (dipeptidyl peptidase 9)
- EBP (EBP cholestenol delta-isomerase)
- EIF2B1 (eukaryotic translation initiation factor 2B subunit alpha)
- EIF2B3 (eukaryotic translation initiation factor 2B subunit gamma)
- EIF2B5 (eukaryotic translation initiation factor 2B subunit epsilon)
- EIF2S2 (eukaryotic translation initiation factor 2 subunit beta)
- EIF4B (eukaryotic translation initiation factor 4B)
- EIF4G1 (eukaryotic translation initiation factor 4 gamma 1)
- EIF5A (eukaryotic translation initiation factor 5A)
- ERCC6 (ERCC excision repair 6, chromatin remodeling factor)
- ERG (ETS transcription factor ERG)
- FRAT1 (FRAT regulator of Wnt signaling pathway 1)
- GPR107 (G protein-coupled receptor 107)
- GPR146 (G protein-coupled receptor 146)
- GRB10 (growth factor receptor bound protein 10)
- H2BW2 (H2B.W histone 2)
- HNRNPH2 (heterogeneous nuclear ribonucleoprotein H2)
- HPGDS (hematopoietic prostaglandin D synthase)
- INMT (indolethylamine N-methyltransferase)
- KAT5 (lysine acetyltransferase 5)
- KLK15 (kallikrein related peptidase 15)
- KPNA3 (karyopherin subunit alpha 3)
- MAD2L1 (mitotic arrest deficient 2 like 1)
- MAP3K7CL (MAP3K7 C-terminal like)
- MAPKAPK2 (MAPK activated protein kinase 2)
- MFNG (MFNG O-fucosylpeptide 3-beta-N-acetylglucosaminyltransferase)
- MGAT2 (alpha-1,6-mannosyl-glycoprotein 2-beta-N-acetylglucosaminyltransferase)
- MKX (mohawk homeobox)
- MPL (MPL proto-oncogene, thrombopoietin receptor)
- MRPS28 (mitochondrial ribosomal protein S28)
- MS4A14 (membrane spanning 4-domains A14)
- MTHFD2 (methylenetetrahydrofolate dehydrogenase (NADP+ dependent) 2, methenyltetrahydrofolate cyclohydrolase)
- MVD (mevalonate diphosphate decarboxylase)
- MYH9 (myosin heavy chain 9)
- NAA10 (N-alpha-acetyltransferase 10, NatA catalytic subunit)
- NDUFV1 (NADH:ubiquinone oxidoreductase core subunit V1)
- NELFE (negative elongation factor complex member E)
- NRF1 (nuclear respiratory factor 1)
- NRTN (neurturin)
- NUP205 (nucleoporin 205)
- NUTF2 (nuclear transport factor 2)
- PABPN1 (poly(A) binding protein nuclear 1)
- PAK2 (p21 (RAC1) activated kinase 2)
- PC (pyruvate carboxylase)
- PCDH17 (protocadherin 17)
- PFAS (phosphoribosylformylglycinamidine synthase)
- PLA2R1 (phospholipase A2 receptor 1)
- PLXND1 (plexin D1)
- POLDIP3 (DNA polymerase delta interacting protein 3)
- PPP3CA (protein phosphatase 3 catalytic subunit alpha)
- PRSS33 (serine protease 33)
- PSMC5 (proteasome 26S subunit, ATPase 5)
- PTPN11 (protein tyrosine phosphatase non-receptor type 11)
- RAB36 (RAB36, member RAS oncogene family)
- RARA (retinoic acid receptor alpha)
- RBM47 (RNA binding motif protein 47)
- RBMX (RNA binding motif protein X-linked)
- RBMXL1 (RBMX like 1)
- RGL4 (ral guanine nucleotide dissociation stimulator like 4)
- RHOG (ras homolog family member G)
- RNPS1 (RNA binding protein with serine rich domain 1)
- RPAP1 (RNA polymerase II associated protein 1)
- RPL36A-HNRNPH2 (RPL36A-HNRNPH2 readthrough)
- RUVBL1 (RuvB like AAA ATPase 1)
- SLC16A7 (solute carrier family 16 member 7)
- SLC30A8 (solute carrier family 30 member 8)
- SLCO4A1 (solute carrier organic anion transporter family member 4A1)
- SNRPF (small nuclear ribonucleoprotein polypeptide F)
- SPHK1 (sphingosine kinase 1)
- SRPRB (SRP receptor subunit beta)
- SUPT16H (SPT16 homolog, facilitates chromatin remodeling subunit)
- TCF19 (transcription factor 19)
- TCN2 (transcobalamin 2)
- TFRC (transferrin receptor)
- THOC7 (THO complex subunit 7)
- TMED2 (transmembrane p24 trafficking protein 2)
- TMEM126B (transmembrane protein 126B)
- TOMM40 (translocase of outer mitochondrial membrane 40)
- TRAFD1 (TRAF-type zinc finger domain containing 1)
- TUBG1 (tubulin gamma 1)
- UBL7 (ubiquitin like 7)
- UIMC1 (ubiquitin interaction motif containing 1)
- USP34 (ubiquitin specific peptidase 34)
- VPS13D (vacuolar protein sorting 13 homolog D)
- YAP1 (Yes1 associated transcriptional regulator)
- ZMAT2 (zinc finger matrin-type 2)
- ZNF248 (zinc finger protein 248)
- ZNF579 (zinc finger protein 579)
- ZNF766 (zinc finger protein 766)
- ZNF773 (zinc finger protein 773)
- ZNF79 (zinc finger protein 79)
